Drugs and their targets in the Therapeutic Target Database (DSigDB)
Organism: Homo sapiens
Each line gives the genes, then the name.

inhibitor of TRPV1 -> CHEMBL258915
drug s of TRPV1; blocker of TRPV1 -> AMG-517
inhibitor of TRPV1 -> 6-Iodonordihydrocapsaicin
inhibitor of TRPV1 -> isoquinoline antagonist, 5m
inhibitor of TRPV1 -> CHEMBL406573
antagonist of TRPV1 -> KJM429
drug s of TRPV1; blocker of TRPV1 -> SureCN1370696
inhibitor of TRPV1 -> Octadecenyl aldehyde
inhibitor of TRPV1 -> CHEMBL183121
inhibitor of TRPV1 -> JNJ-17203212
inhibitor of TRPV1 -> quinazoline deriv., 20b
inhibitor of TRPV1 -> CHEMBL407762
inhibitor of TRPV1 -> CHEMBL394635
activator of TRPV1; drug s of TRPV1 -> Reciniferatoxin
inhibitor of TRPV1 -> N-(4-iodophenyl)-4-(trifluoromethyl)benzamide
drug s of TRPV1; blocker of TRPV1 -> UNII-X2S52Z1DY9
drug s of TRPV1; blocker of TRPV1 -> AGN-PC-0BEOQT
inhibitor of TRPV1 -> CHEMBL259102
inhibitor of TRPV1 -> 4-butyl-N-phenylbenzamide
inhibitor of TRPV1 -> CHEMBL259600
drug s of TRPV1; blocker of TRPV1 -> SB-705498
inhibitor of TRPV1 -> CHEMBL520995
inhibitor of TRPV1, TRPV4 -> Iodoresiniferatoxin
inhibitor of TRPV1, TRPV4 -> UNII-Y6TH2I6W99
inhibitor of TRPV1, TRPV4 -> CHEMBL296963
inhibitor of TRPV1, TRPV4 -> Thiourea, 1-pyrrolidinyl-
inhibitor of TRPV1, TRPV4 -> MK-056
inhibitor of TRPV1, TRPV4 -> capsazepine
agonist of TSPO; drug s of TSPO -> Emapunil
multitarget of TSPO; agonist of TSPO; drug s of TSPO -> Dextofisopam
agonist of TSPO -> DNC001261
inhibitor of TSPO -> CHEMBL98081
inhibitor of TSPO -> (R)PK-11195
inhibitor of TSPO -> CHEMBL320626
ligand of TSPO -> FGIN-1-27
suppressor of TSPO -> Ginkgolide B
inhibitor of TSPO -> CHEMBL329499
drug s of TSPO -> Cinolazepam
inhibitor of TSPO -> NSC363827
inhibitor of TSPO -> NSC675284
